# RNA Polymerase I Transcription Initiation

Organism: Rattus norvegicus
Source: Reactome, Enrichment Map gene sets
Note: members projected from human orthologs

Genes (41):
- Ehmt2 (euchromatic histone lysine methyltransferase 2)
- Rbbp7 (RB binding protein 7, chromatin remodeling factor)
- Mta3 (metastasis associated 1 family, member 3)
- Tbp (TATA box binding protein)
- Ttf1 (transcription termination factor 1)
- Polr2e (RNA polymerase II, I and III subunit E)
- Taf1b (TATA-box binding protein associated factor, RNA polymerase I subunit B)
- LOC120098305 (DNA-directed RNA polymerases I, II, and III subunit RPABC3-like)
- Polr1a (RNA polymerase I subunit A)
- Taf1d (TATA-box binding protein associated factor, RNA polymerase I subunit D)
- AC109542.1
- Taf1c (TATA-box binding protein associated factor, RNA polymerase 1 subunit C)
- Chd4 (chromodomain helicase DNA binding protein 4)
- Gtf2h2 (general transcription factor IIH subunit 2)
- Ercc3 (ERCC excision repair 3, TFIIH core complex helicase subunit)
- Hdac1 (histone deacetylase 1)
- Mnat1 (MNAT1 component of CDK activating kinase)
- Ercc6 (ERCC excision repair 6, chromatin remodeling factor)
- Gtf2h1 (general transcription factor IIH subunit 1)
- Polr1f (RNA polymerase I subunit F)
- Polr1b (RNA polymerase I subunit B)
- Ubtf (upstream binding transcription factor)
- Mbd3 (methyl-CpG binding domain protein 3)
- Polr2f (RNA polymerase II, I and III subunit F)
- Chd3 (chromodomain helicase DNA binding protein 3)
- Polr1g (RNA polymerase I subunit G)
- Mta1 (metastasis associated 1)
- Gtf2h3 (general transcription factor IIH subunit 3)
- Hdac2 (histone deacetylase 2)
- Polr1h (RNA polymerase I subunit H)
- Taf1a (TATA-box binding protein associated factor, RNA polymerase I subunit A)
- Cdk7 (cyclin-dependent kinase 7)
- Polr1c (RNA polymerase I and III subunit C)
- Mta2 (metastasis associated 1 family, member 2)
- Gtf2h5 (general transcription factor IIH subunit 5)
- Rrn3 (RNA polymerase I transcription factor RRN3)
- Ercc2 (ERCC excision repair 2, TFIIH core complex helicase subunit)
- Polr1e (RNA polymerase I subunit E)
- Gatad2a (GATA zinc finger domain containing 2A)
- Gatad2b (GATA zinc finger domain containing 2B)
- Ccnh (cyclin H)

Identifier: R-RNO-73762.1
